FERMT1
Homo sapiens, miEAA, miRTarBase mature

microRNAs (4):
- hsa-miR-125a-5p
- hsa-miR-192-5p
- hsa-miR-215-5p
- hsa-miR-9-5p
